Organism: Mus musculus
Source: TransmiR v3, ChIP-seq

Level 1: binding at a predicted promoter (241):
mmu-mir-598, mmu-mir-8091, mmu-mir-3089, mmu-mir-12206, mmu-mir-7687, mmu-mir-148b, mmu-mir-3473a, mmu-mir-6405, mmu-mir-1901, mmu-mir-7004, mmu-mir-6921, mmu-mir-125b-1, mmu-mir-145a, mmu-mir-30e, mmu-mir-5620, mmu-mir-132, mmu-mir-1839, mmu-mir-6236, mmu-mir-6769b, mmu-mir-9769, mmu-mir-497a, mmu-mir-7671, mmu-mir-7232, mmu-mir-12193, mmu-mir-1906-1,
mmu-mir-126a, mmu-mir-1903, mmu-mir-22, mmu-mir-6917, mmu-mir-5107, mmu-mir-107, mmu-mir-6909, mmu-mir-9-3, mmu-mir-680-2, mmu-mir-7048, mmu-mir-1932, mmu-mir-15b, mmu-mir-30c-1, mmu-mir-3065, mmu-mir-204, mmu-mir-12191, mmu-mir-1900, mmu-mir-3473d, mmu-mir-3069, mmu-mir-33, mmu-mir-3620, mmu-mir-7025, mmu-mir-692-3, mmu-mir-146b, mmu-mir-124-3,
mmu-mir-6922, mmu-mir-7005, mmu-mir-7076, mmu-mir-5120, mmu-mir-3067, mmu-mir-3077, mmu-mir-6928, mmu-mir-7223, mmu-mir-12188, mmu-mir-1928, mmu-mir-335, mmu-mir-191, mmu-mir-7215, mmu-mir-5119, mmu-mir-3083b, mmu-mir-12192, mmu-mir-142b, mmu-mir-1963, mmu-mir-1934, mmu-mir-6995, mmu-mir-12178, mmu-mir-290b, mmu-mir-3073b, mmu-mir-7085, mmu-mir-3083,
mmu-mir-192, mmu-mir-34a, mmu-mir-6353, mmu-mir-195a, mmu-mir-7082, mmu-mir-7676-2, mmu-mir-3102, mmu-mir-24-2, mmu-mir-3962, mmu-mir-6987, mmu-mir-762, mmu-mir-190b, mmu-mir-7678, mmu-mir-196a-1, mmu-mir-743b, mmu-mir-615, mmu-mir-12186, mmu-mir-1941, mmu-mir-879, mmu-mir-9-2, mmu-mir-7115, mmu-mir-21c, mmu-mir-12201, mmu-mir-7044, mmu-mir-1843a,
mmu-mir-6352, mmu-mir-6396, mmu-mir-7230, mmu-mir-468, mmu-mir-743a, mmu-mir-12199, mmu-mir-3471-1, mmu-mir-718, mmu-mir-7685, mmu-mir-484, mmu-mir-202, mmu-mir-27a, mmu-mir-6385, mmu-mir-6409, mmu-mir-6973a, mmu-mir-425, mmu-mir-342, mmu-mir-365-1, mmu-mir-8105, mmu-mir-6940, mmu-mir-5100, mmu-mir-129-1, mmu-mir-688, mmu-mir-3073a, mmu-mir-5112,
mmu-mir-6944, mmu-mir-1970b, mmu-mir-7045, mmu-mir-9718, mmu-mir-6414, mmu-mir-5627, mmu-mir-6377, mmu-mir-3074-2, mmu-mir-330, mmu-mir-5615-1, mmu-mir-8099-1, mmu-mir-6899, mmu-mir-7686, mmu-mir-375, mmu-mir-7669, mmu-mir-8114, mmu-mir-26b, mmu-mir-7239, mmu-mir-138-2, mmu-mir-12197, mmu-mir-1946b, mmu-mir-301a, mmu-mir-8116, mmu-mir-6946, mmu-mir-706,
mmu-mir-7673, mmu-mir-93, mmu-mir-7016, mmu-mir-1271, mmu-mir-8119, mmu-mir-7055, mmu-mir-30d, mmu-mir-8111, mmu-mir-6537, mmu-mir-1970c, mmu-mir-187, mmu-mir-5135, mmu-mir-3085, mmu-mir-674, mmu-mir-7656, mmu-mir-6367, mmu-mir-193b, mmu-mir-212, mmu-mir-7040, mmu-mir-7073, mmu-mir-5130, mmu-mir-135b, mmu-mir-6927, mmu-mir-7066, mmu-mir-1231,
mmu-mir-7054, mmu-mir-292b, mmu-mir-874, mmu-mir-7049, mmu-mir-12202, mmu-mir-25, mmu-mir-12180, mmu-mir-1895, mmu-mir-219a-1, mmu-mir-16-2, mmu-mir-6392, mmu-mir-3099, mmu-mir-770, mmu-mir-5104b, mmu-mir-194-2, mmu-mir-3086, mmu-mir-701, mmu-mir-3075, mmu-mir-7088, mmu-mir-6960, mmu-mir-8120, mmu-mir-23a, mmu-mir-6361, mmu-mir-3474, mmu-mir-7050,
mmu-mir-1955, mmu-mir-3079, mmu-mir-7036a, mmu-mir-139, mmu-mir-7012, mmu-mir-101c, mmu-mir-677, mmu-mir-106b, mmu-let-7k, mmu-mir-6376, mmu-mir-12184, mmu-mir-12200, mmu-mir-196a-2, mmu-mir-1894, mmu-mir-8109, mmu-mir-6347, mmu-mir-1950, mmu-mir-6901, mmu-mir-695, mmu-mir-203, mmu-mir-12187, mmu-mir-92b, mmu-mir-3572, mmu-mir-143, mmu-mir-1956,
mmu-mir-205, mmu-mir-218-2, mmu-mir-466f-4, mmu-mir-497b, mmu-mir-3971, mmu-mir-466i, mmu-mir-6365, mmu-mir-3965, mmu-mir-12194, mmu-mir-7027, mmu-mir-7660, mmu-mir-185, mmu-mir-3473c, mmu-mir-1945, mmu-mir-218-1, mmu-mir-142a

Level 2: binding at a promoter supported by high-throughput data (387):
mmu-mir-23b, mmu-mir-682, mmu-mir-5128, mmu-mir-17, mmu-mir-1948, mmu-mir-3062, mmu-mir-5709, mmu-mir-455, mmu-mir-29b-1, mmu-mir-7672, mmu-mir-219b, mmu-mir-6539, mmu-mir-1958, mmu-mir-6948, mmu-mir-3087, mmu-let-7i, mmu-mir-7062, mmu-mir-3091, mmu-mir-503, mmu-mir-6916, mmu-mir-29c, mmu-mir-8106, mmu-mir-7079, mmu-mir-7031, mmu-mir-7064,
mmu-mir-7075, mmu-mir-6963, mmu-mir-3082, mmu-mir-8100, mmu-mir-6910, mmu-mir-3058, mmu-mir-5621, mmu-mir-7665, mmu-mir-705, mmu-mir-5101, mmu-mir-761, mmu-mir-29a, mmu-mir-1892, mmu-mir-8098, mmu-mir-7084, mmu-mir-101b, mmu-mir-6911, mmu-mir-5622, mmu-mir-7655, mmu-mir-7063, mmu-mir-6934, mmu-mir-686, mmu-let-7g, mmu-mir-7090, mmu-mir-3084-1,
mmu-mir-301b, mmu-mir-34b, mmu-mir-7657, mmu-mir-6984, mmu-mir-491, mmu-mir-7653, mmu-mir-3535, mmu-mir-219c, mmu-mir-345, mmu-mir-6908, mmu-mir-7664, mmu-mir-687, mmu-mir-1982, mmu-mir-5123, mmu-mir-6988, mmu-mir-7578, mmu-mir-7659, mmu-mir-322, mmu-mir-6912, mmu-mir-7647, mmu-mir-103-2, mmu-mir-188, mmu-mir-7052, mmu-let-7b, mmu-mir-32,
mmu-mir-5625, mmu-mir-7675, mmu-mir-351, mmu-mir-5116, mmu-mir-5133, mmu-mir-5618, mmu-mir-7067, mmu-mir-3057, mmu-mir-1902, mmu-mir-207, mmu-mir-1893, mmu-mir-5106, mmu-mir-331, mmu-mir-183, mmu-mir-6920, mmu-mir-7a-1, mmu-mir-7219, mmu-mir-6991, mmu-mir-30c-2, mmu-mir-6897, mmu-mir-7674, mmu-mir-6997, mmu-mir-6516, mmu-mir-10b, mmu-mir-7225,
mmu-mir-6964, mmu-mir-693, mmu-mir-1929, mmu-mir-181d, mmu-mir-702, mmu-mir-3569, mmu-mir-6962, mmu-mir-7030, mmu-mir-5619, mmu-mir-6942, mmu-mir-3473g, mmu-mir-6919, mmu-mir-700, mmu-mir-7237, mmu-mir-694, mmu-mir-1249, mmu-mir-3098, mmu-mir-1947, mmu-mir-5134, mmu-mir-6959, mmu-mir-1931, mmu-mir-6391, mmu-mir-3960, mmu-mir-1967, mmu-mir-151,
mmu-mir-6976, mmu-mir-6933, mmu-mir-6990, mmu-mir-7002, mmu-mir-7646, mmu-mir-340, mmu-mir-6374, mmu-mir-6925, mmu-mir-760, mmu-mir-7116, mmu-mir-7017, mmu-mir-181c, mmu-mir-30a, mmu-mir-8118, mmu-mir-3068, mmu-mir-3060, mmu-mir-719, mmu-mir-26a-1, mmu-mir-374b, mmu-mir-421, mmu-mir-6989, mmu-mir-3094, mmu-let-7f-1, mmu-mir-7663, mmu-mir-7061,
mmu-mir-1907, mmu-mir-7654, mmu-mir-7003, mmu-mir-3618, mmu-mir-19b-1, mmu-mir-152, mmu-mir-6913, mmu-mir-6970, mmu-mir-8112, mmu-mir-6958, mmu-mir-6955, mmu-mir-5121, mmu-mir-6993, mmu-mir-3095, mmu-mir-6907, mmu-mir-1951, mmu-mir-6979, mmu-mir-546, mmu-mir-505, mmu-mir-7028, mmu-mir-6896, mmu-mir-6971, mmu-mir-6961, mmu-mir-1981, mmu-mir-6399,
mmu-mir-1938, mmu-mir-872, mmu-mir-7231, mmu-mir-101a, mmu-mir-7023, mmu-mir-7651, mmu-mir-6965, mmu-mir-193a, mmu-mir-7092, mmu-mir-6994, mmu-mir-7026, mmu-mir-362, mmu-mir-6967-2, mmu-mir-6400, mmu-mir-652, mmu-mir-7018, mmu-mir-324, mmu-mir-6953, mmu-mir-149, mmu-mir-7119, mmu-mir-7015, mmu-mir-8094, mmu-mir-7071, mmu-mir-6335, mmu-mir-1306,
mmu-mir-7021, mmu-mir-6952, mmu-mir-1964, mmu-mir-5624, mmu-mir-763, mmu-mir-7117, mmu-mir-7666, mmu-mir-6932, mmu-mir-692-1, mmu-mir-3092, mmu-mir-6387, mmu-mir-7212, mmu-mir-7035, mmu-mir-7652, mmu-mir-6904, mmu-mir-5098, mmu-mir-8097, mmu-mir-350, mmu-mir-7046, mmu-mir-6937, mmu-mir-3473e, mmu-mir-6898, mmu-mir-3061, mmu-mir-3101, mmu-mir-1943,
mmu-mir-1960, mmu-mir-7013, mmu-mir-140, mmu-mir-7077, mmu-mir-6945, mmu-mir-7650, mmu-mir-34c, mmu-let-7a-1, mmu-mir-6935, mmu-mir-6975, mmu-mir-1898, mmu-mir-7037, mmu-mir-574, mmu-mir-6900, mmu-mir-6943, mmu-mir-29b-2, mmu-mir-7238, mmu-mir-500, mmu-mir-100, mmu-mir-7118, mmu-mir-3112, mmu-mir-450a-2, mmu-mir-486b, mmu-mir-8107, mmu-mir-7227,
mmu-mir-532, mmu-mir-721, mmu-mir-1190, mmu-mir-339, mmu-mir-7068, mmu-mir-1957a, mmu-mir-15a, mmu-mir-8108, mmu-mir-7658, mmu-mir-3108, mmu-mir-31, mmu-let-7c-2, mmu-mir-6371, mmu-mir-1b, mmu-mir-6915, mmu-mir-7008, mmu-mir-128-1, mmu-mir-1936, mmu-mir-3063, mmu-mir-96, mmu-mir-6999, mmu-mir-7057, mmu-mir-450b, mmu-mir-7033, mmu-mir-5129,
mmu-mir-8102, mmu-mir-6930, mmu-mir-6951, mmu-mir-7060, mmu-mir-709, mmu-mir-5616, mmu-mir-24-1, mmu-mir-7224, mmu-mir-6977, mmu-mir-20a, mmu-mir-7074, mmu-mir-3076, mmu-mir-7042, mmu-mir-704, mmu-mir-147, mmu-mir-1942, mmu-mir-450a-1, mmu-mir-1933, mmu-mir-26a-2, mmu-mir-7009, mmu-mir-7036b, mmu-mir-7078, mmu-mir-3473f, mmu-mir-7041, mmu-mir-7087,
mmu-mir-6947, mmu-mir-1966, mmu-mir-378a, mmu-mir-7053, mmu-mir-6541, mmu-mir-3084-2, mmu-mir-6938, mmu-mir-1930, mmu-mir-7089, mmu-mir-2861, mmu-mir-7024, mmu-mir-7667, mmu-mir-6931, mmu-mir-130b, mmu-mir-5046, mmu-mir-7670, mmu-mir-6926, mmu-mir-7682, mmu-mir-6966, mmu-mir-7677, mmu-mir-678, mmu-mir-6929, mmu-mir-6941, mmu-mir-1192, mmu-mir-671,
mmu-let-7a-2, mmu-mir-6345, mmu-mir-7019, mmu-mir-698, mmu-mir-5623, mmu-mir-7038, mmu-mir-5617, mmu-mir-3097, mmu-mir-155, mmu-mir-542, mmu-mir-7032, mmu-mir-7661, mmu-mir-6998, mmu-mir-5122, mmu-mir-6407, mmu-mir-343, mmu-mir-186, mmu-mir-7006, mmu-mir-744, mmu-mir-6954, mmu-mir-6939, mmu-mir-6992, mmu-mir-6967-1, mmu-mir-5132, mmu-mir-7039,
mmu-mir-19a, mmu-mir-5131, mmu-mir-27b, mmu-let-7d, mmu-mir-326, mmu-mir-6359, mmu-mir-5113, mmu-mir-1191a, mmu-mir-7648, mmu-mir-16-1, mmu-mir-877, mmu-mir-7022, mmu-mir-7029, mmu-mir-6986, mmu-mir-1843b, mmu-mir-6905, mmu-mir-8101, mmu-mir-5125, mmu-mir-3103, mmu-mir-6902, mmu-mir-697, mmu-mir-8093, mmu-mir-501, mmu-mir-7065, mmu-mir-1291,
mmu-mir-103-1, mmu-mir-6936, mmu-mir-1927, mmu-mir-8103, mmu-mir-7069, mmu-mir-182, mmu-mir-6996, mmu-mir-18a, mmu-mir-92a-1, mmu-mir-3064, mmu-mir-6956, mmu-mir-6914

Transcription factor: Ctcfl (CCCTC-binding factor like)
